Organism: Saccharomyces cerevisiae S288C
Source: Gene Ontology annotations
Aspect: molecular function
Evidence codes: IBA biological aspect of ancestor; IDA direct assay; IEA electronic annotation; IMP mutant phenotype

Genes annotated directly (8):
- RPN10 (proteasome regulatory particle base subunit RPN10): enables, IBA
- NPL4 (nuclear protein localization protein 4): enables, IBA
- CUE2 (Cue2p): enables, IDA PMID:36583309
- UFD1 (polyubiquitin-binding protein UFD1): enables, IDA PMID:16004872; IBA
- DDI1 (Ddi1p): enables, IDA PMID:32193351; IMP PMID:32193351
- RAD23 (Rad23p): enables, IBA
- DSK2 (ubiquitin domain-containing protein DSK2): enables, IBA; IEA
- CDC48 (AAA family ATPase CDC48): enables, IDA (part of ribosome-associated ubiquitin-dependent protein catabolic process) PMID:27129255; IBA

Further genes annotated to more specific terms (8):
- VPS27 (ESCRT-0 subunit protein VPS27)
- CUE3 (Cue3p)
- RQT4 (Rqt4p)
- CUE5 (ubiquitin-binding protein CUE5)
- ENT2 (epsin)
- ENT1 (epsin)
- DOA1 (Doa1p)
- SHP1 (protein phosphatase regulator SHP1)

GO term: polyubiquitin modification-dependent protein binding
Binding to a protein upon poly-ubiquitination of the target protein.
Identifier: GO:0031593
Parent terms: is a modification-dependent protein binding
Child terms with annotated genes: K48-linked polyubiquitin modification-dependent protein binding (9); K63-linked polyubiquitin modification-dependent protein binding (7)
